Organism: Mus musculus
Source: Alliance of Genome Resources disease annotations
Evidence codes: IEA electronic annotation

Associated genes (1):
- Lsm7 (LSM7 homolog, U6 small nuclear RNA and mRNA degradation associated): implicated via orthology, IEA based on LSM7 (Hsa)

Disease: leukodystrophy and cerebellar atrophy
A leukodystrophy characterized by neurodevelopmental defects, leukodystrophy, and cerebellar atrophy that has material basis in homozygous or compound heterozygous mutation in the LSM7 gene on chromosome 19p13.
Identifier: DOID:0070800
Synonyms: LDCA
Parent terms: is a autosomal recessive disease; is a leukodystrophy; is a cerebellar disease; is a Neurodevelopmental Disorders
